Organism: Homo sapiens
Source: miEAA, NPInter precursor

microRNAs (1):
- hsa-mir-320a

microRNA set: TMEM64
